renal filtration
Homo sapiens, Harmonizome dataset GO Biological Process Annotations 2025

A renal system process in which fluid circulating through the body is filtered through a barrier system. (Gene Ontology, GO_0097205)

Link: http://amigo.geneontology.org/amigo/term/GO:0097205
Set type: biological process
Association: gene-biological process associations from curated gene annotations
Measurement: association by literature curation

Genes (13):
- PPP3CA (protein phosphatase 3 catalytic subunit alpha)
- TBC1D8B (TBC1 domain family member 8B)
- SULF2 (sulfatase 2)
- JCHAIN (joining chain of multimeric IgA and IgM)
- TMEM63C (transmembrane protein 63C)
- XPNPEP3 (X-prolyl aminopeptidase 3)
- SULF1 (sulfatase 1)
- MYO1E (myosin IE)
- MCAM (melanoma cell adhesion molecule)
- ITGA3 (integrin subunit alpha 3)
- NPHS2 (NPHS2 stomatin family member, podocin)
- KIRREL1 (kirre like nephrin family adhesion molecule 1)
- CD34 (CD34 molecule)
